Organism: Mus musculus
Source: singleCellBase
Tissue: Cochlea

Markers, PMID 30063705 (2):
Cd79a, Cx3cr1

Cell type: B cells, Cochlea
Papers: High-resolution transcriptional dissection of in vivo Atoh1-mediated hair cell conversion in mature cochleae identifies Isl1 as a coreprogramming factor
